PMC8299217-mmc4.xlsx-Early Resp FOXJ1 High Ciliated-Unnamed 6 FOXJ1
Homo sapiens, Enrichr library Rummagene transcription factors

Study: PMC8299217
Set type: gene sets mined from supplementary tables of open-access papers
Resource: https://rummagene.com/

Genes (82):
- GSTA3 (glutathione S-transferase alpha 3)
- TUBA1A (tubulin alpha 1a)
- SPON2 (spondin 2)
- PSMB3 (proteasome 20S subunit beta 3)
- DYNLT4 (dynein light chain Tctex-type 4)
- DNAAF1 (dynein axonemal assembly factor 1)
- TSC22D3 (TSC22 domain family member 3)
- PIGR (polymeric immunoglobulin receptor)
- FUS (FUS DNA/RNA binding protein)
- ACTG1 (actin gamma 1)
- TMEM14EP (transmembrane protein 14E, pseudogene)
- IFI44L (interferon induced protein 44 like)
- RHBDD2 (rhomboid domain containing 2)
- GSTA2 (glutathione S-transferase alpha 2)
- SCO2 (synthesis of cytochrome C oxidase 2)
- EIF5AL1 (eukaryotic translation initiation factor 5A like 1)
- IL33 (interleukin 33)
- USF1 (upstream transcription factor 1)
- SFPQ (splicing factor proline and glutamine rich)
- HSD17B13 (hydroxysteroid 17-beta dehydrogenase 13)
- STOM (stomatin)
- PRSS23 (serine protease 23)
- ABCA13 (ATP binding cassette subfamily A member 13)
- LRRC36 (leucine rich repeat containing 36)
- TPR (translocated promoter region, nuclear basket protein)
- IGFBP2 (insulin like growth factor binding protein 2)
- DDX24 (DEAD-box helicase 24)
- DNAH5 (dynein axonemal heavy chain 5)
- ZNF326 (zinc finger protein 326)
- SERPINB1 (serpin family B member 1)
- RAB34 (RAB34, member RAS oncogene family)
- GRAMD2B (GRAM domain containing 2B)
- TMEM154 (transmembrane protein 154)
- TDRD1 (tudor domain containing 1)
- TFCP2L1 (transcription factor CP2 like 1)
- RBM3 (RNA binding motif protein 3)
- PLAC8 (placenta associated 8)
- F11R (F11 receptor)
- PROM1 (prominin 1)
- EIF5A (eukaryotic translation initiation factor 5A)
- SLC6A6 (solute carrier family 6 member 6)
- GSTA1 (glutathione S-transferase alpha 1)
- AGR3 (anterior gradient 3, protein disulphide isomerase family member)
- PROS1 (protein S)
- SNTB1 (syntrophin beta 1)
- METTL27 (methyltransferase like 27)
- TBC1D8 (TBC1 domain family member 8)
- IFITM3 (interferon induced transmembrane protein 3)
- NFE2L2 (NFE2 like bZIP transcription factor 2)
- NDUFB9 (NADH:ubiquinone oxidoreductase subunit B9)
- HOMER2 (homer scaffold protein 2)
- TMEM14C (transmembrane protein 14C)
- EGR1 (early growth response 1)
- CWH43 (cell wall biogenesis 43 C-terminal homolog)
- GSTA5 (glutathione S-transferase alpha 5)
- FTO (FTO alpha-ketoglutarate dependent dioxygenase)
- ACADM (acyl-CoA dehydrogenase medium chain)
- CXCL17 (C-X-C motif chemokine ligand 17)
- OMG (oligodendrocyte myelin glycoprotein)
- TMEM14DP (transmembrane protein 14D, pseudogene)
- ELF3 (E74 like ETS transcription factor 3)
- MAPK15 (mitogen-activated protein kinase 15)
- CTSH (cathepsin H)
- ATP5PB (ATP synthase peripheral stalk-membrane subunit b)
- ACTB (actin beta)
- ISG15 (ISG15 ubiquitin like modifier)
- GAPVD1 (GTPase activating protein and VPS9 domains 1)
- DDX3Y (DEAD-box helicase 3 Y-linked)
- ALDH1A1 (aldehyde dehydrogenase 1 family member A1)
- SAT1 (spermidine/spermine N1-acetyltransferase 1)
- FKBP5 (FKBP prolyl isomerase 5)
- B9D1 (B9 domain containing 1)
- DAZAP1 (DAZ associated protein 1)
- TMEM67 (transmembrane protein 67)
- TMEM14B (transmembrane protein 14B)
- VIM (vimentin)
- AHNAK2 (AHNAK nucleoprotein 2)
- IFITM1 (interferon induced transmembrane protein 1)
- TNFAIP2 (TNF alpha induced protein 2)
- UGT2A1 (UDP glucuronosyltransferase family 2 member A1 complex locus)
- RYR3 (ryanodine receptor 3)
- S100A11 (S100 calcium binding protein A11)
